Relations of Homo sapiens NUDCD1 in curated interaction databases, through Pathway Commons

NUDCD1 interacts with AARS2 (IntAct) [PMID 29021621]; ABCF2 (IntAct/BioGRID) [PMID 28514442, 33961781]; ACACA (IntAct) [PMID 29021621]; ACAD9 (BioGRID) [PMID 35831314]; ACLY (IntAct) [PMID 29021621]; AGO1 (IntAct) [PMID 29021621]; AGO4 (IntAct) [PMID 29021621]; AGRN (IntAct) [PMID 29021621]; AHCYL1 (IntAct) [PMID 29021621]; AHNAK (IntAct) [PMID 29021621]; AKAP8L (IntAct) [PMID 29021621]; AKT3 (IntAct) [PMID 25036637]; AP1G2 (IntAct) [PMID 29021621]; AP2A1 (IntAct) [PMID 29021621]; APOB (IntAct) [PMID 29021621]; APOBEC3B (IntAct) [PMID 29021621]; ARAF (IntAct) [PMID 25036637]; ARCN1 (IntAct/BioGRID) [PMID 25036637, 29021621]; ARF5 (IntAct) [PMID 29021621]; ARHGEF2 (IntAct) [PMID 29021621]; ASF1B (BioGRID) [PMID 35831314]; ASL (IntAct) [PMID 29021621]; ATR (IntAct) [PMID 29021621]; AXL (IntAct) [PMID 29021621]; BAG4 (IntAct) [PMID 29021621].
NUDCD1 interacts with BPTF (IntAct) [PMID 29021621]; CAMK2D (IntAct) [PMID 29021621]; CAMK2G (IntAct) [PMID 29021621]; CAPN2 (IntAct) [PMID 29021621]; CAPNS1 (IntAct) [PMID 29021621]; CAPZA2 (BioGRID) [PMID 35831314]; CARM1 (BioGRID) [PMID 35831314]; CBFA2T2 (IntAct) [PMID 29021621]; CBFB (IntAct) [PMID 29021621]; CCND2 (BioGRID) [PMID 27371349]; CDK8 (IntAct) [PMID 29021621]; CHD1L (IntAct) [PMID 29021621]; CLEC11A (IntAct) [PMID 29021621]; CLTB (IntAct) [PMID 29021621]; CLU (IntAct) [PMID 29021621]; COL12A1 (IntAct) [PMID 29021621]; COPA (IntAct/BioGRID) [PMID 25036637, 29021621, 35271311]; COPB1 (IntAct/BioGRID) [PMID 25036637, 29021621]; COPB2 (IntAct/BioGRID) [PMID 25036637, 35271311]; COPE (IntAct/BioGRID) [PMID 25036637, 35271311]; COPG1 (IntAct/BioGRID) [PMID 25036637, 28514442, 33961781, 35271311]; COPG2 (IntAct/BioGRID) [PMID 25036637, 29021621, 35271311]; COPZ1 (IntAct/BioGRID) [PMID 25036637, 35271311]; CPSF1 (IntAct) [PMID 29021621]; CPSF2 (IntAct) [PMID 29021621].
NUDCD1 interacts with CPSF4 (IntAct) [PMID 29021621]; CRBN (IntAct) [PMID 29021621]; CSNK2B (IntAct) [PMID 29021621]; CTNNB1 (IntAct) [PMID 29021621]; DCXR (IntAct) [PMID 29021621]; DDOST (IntAct) [PMID 29021621]; DDX21 (IntAct) [PMID 29021621]; DECR2 (IntAct) [PMID 29021621]; DERA (IntAct) [PMID 29021621]; DHX15 (IntAct/BioGRID) [PMID 24304693, 25036637, 29021621]; DHX16 (IntAct/BioGRID) [PMID 25036637]; DHX32 (IntAct/BioGRID) [PMID 28514442, 29021621, 33961781]; DHX33 (IntAct/BioGRID) [PMID 25036637]; DHX38 (IntAct/BioGRID) [PMID 25036637, 33961781]; DHX40 (IntAct/BioGRID) [PMID 25036637, 33961781]; DHX8 (IntAct/BioGRID) [PMID 25036637, 26186194, 28514442, 33961781, 34079125]; DIMT1 (IntAct) [PMID 29021621]; DNAJB2 (IntAct) [PMID 29021621]; DNAJC9 (IntAct) [PMID 29021621]; DNHD1 (IntAct/BioGRID) [PMID 25036637]; DPF3 (IntAct) [PMID 29021621]; DTX2 (IntAct) [PMID 29021621]; DTX3L (IntAct) [PMID 29021621]; DUT (IntAct) [PMID 29021621]; DYNC1H1 (BioGRID) [PMID 35831314].
NUDCD1 interacts with DYNLT1 (BioGRID) [PMID 35831314]; EDEM3 (IntAct) [PMID 29021621]; EHD3 (IntAct) [PMID 29021621]; EIF4E2 (IntAct) [PMID 29021621]; ELOC (IntAct) [PMID 29021621]; ELP1 (IntAct) [PMID 29021621]; EPPK1 (IntAct) [PMID 29021621]; ERBB4 (IntAct/BioGRID) [PMID 25036637]; ERI1 (IntAct) [PMID 29021621]; ERP44 (BioGRID) [PMID 22863883]; EWSR1 (IntAct) [PMID 29021621]; EXOSC7 (IntAct) [PMID 29021621]; F12 (BioGRID) [PMID 26186194]; FADS2 (IntAct) [PMID 29021621]; FAM91A1 (IntAct) [PMID 29021621]; FAR1 (IntAct) [PMID 29021621]; FBLN1 (IntAct) [PMID 29021621]; FBN2 (IntAct) [PMID 29021621]; FBXO21 (IntAct) [PMID 29021621]; FBXO3 (IntAct) [PMID 29021621]; FECH (IntAct) [PMID 29021621]; FHL3 (IntAct) [PMID 29021621]; FKBP10 (IntAct) [PMID 29021621]; FUOM (IntAct/BioGRID) [PMID 25036637]; GBA1 (IntAct/BioGRID) [PMID 25036637].
NUDCD1 interacts with GEMIN4 (IntAct) [PMID 29021621]; GRB2 (IntAct) [PMID 29021621]; GRPEL1 (IntAct) [PMID 29021621]; GRWD1 (IntAct) [PMID 29021621]; GYS1 (IntAct) [PMID 29021621]; HAX1 (IntAct) [PMID 29021621]; HDAC1 (IntAct/BioGRID) [PMID 29021621, 35831314]; HDLBP (IntAct) [PMID 29021621]; HECW2 (BioGRID) [PMID 24163370]; HIC2 (IntAct) [PMID 29021621]; HSD17B8 (IntAct) [PMID 29021621]; HSP90B1 (IntAct) [PMID 29021621]; HSPA1A (BioGRID) [PMID 32687490]; HSPA1B (BioGRID) [PMID 32687490]; HSPA7 (BioGRID) [PMID 32687490]; IMPDH1 (IntAct) [PMID 29021621]; IQGAP1 (IntAct) [PMID 29021621]; KCTD21 (IntAct) [PMID 29021621]; KCTD3 (IntAct) [PMID 29021621]; KIF1A (IntAct) [PMID 29021621]; KIF5B (BioGRID) [PMID 35831314]; KLHL12 (IntAct) [PMID 29021621]; KLHL13 (IntAct) [PMID 29021621]; LACTB (IntAct) [PMID 29021621]; LAMA5 (IntAct) [PMID 29021621].
NUDCD1 interacts with LAMB2 (IntAct) [PMID 29021621]; LAMC1 (IntAct) [PMID 29021621]; LARP7 (IntAct) [PMID 29021621]; LDB1 (IntAct) [PMID 29021621]; LDHB (IntAct) [PMID 29021621]; LIPH (IntAct/BioGRID) [PMID 26186194, 28514442]; LLGL2 (BioGRID) [PMID 35831314]; LOXL1 (IntAct) [PMID 29021621]; LOXL4 (IntAct) [PMID 29021621]; LRCH3 (IntAct) [PMID 29021621]; LRRK2 (IntAct) [PMID 31046837]; LSM3 (IntAct) [PMID 29021621]; MAGED1 (IntAct) [PMID 29021621]; MAP3K7 (IntAct) [PMID 29021621]; MED1 (IntAct) [PMID 29021621]; MED11 (IntAct) [PMID 29021621]; MED12 (IntAct) [PMID 29021621]; MED13 (IntAct) [PMID 29021621]; MED13L (IntAct) [PMID 29021621]; MED14 (IntAct) [PMID 29021621]; MED16 (IntAct) [PMID 29021621]; MED17 (IntAct) [PMID 29021621]; MED18 (IntAct) [PMID 29021621]; MED20 (IntAct) [PMID 29021621]; MED23 (IntAct) [PMID 29021621].
NUDCD1 interacts with MED27 (IntAct) [PMID 29021621]; MED30 (IntAct) [PMID 29021621]; MED4 (IntAct) [PMID 29021621]; MED6 (IntAct) [PMID 29021621]; MED8 (IntAct) [PMID 29021621]; MEX3C (IntAct) [PMID 29021621]; MOCOS (IntAct) [PMID 29021621]; MRTO4 (IntAct) [PMID 29021621]; MSH6 (IntAct) [PMID 29021621]; MYC (BioGRID) [PMID 36424410]; NDUFA4 (IntAct) [PMID 29021621]; NDUFA5 (IntAct) [PMID 29021621]; NIPSNAP2 (IntAct) [PMID 29021621]; NME4 (IntAct) [PMID 29021621]; NME7 (IntAct) [PMID 29021621]; NOS2 (IntAct) [PMID 29021621]; NPM1 (BioGRID) [PMID 23402259]; NTRK1 (BioGRID) [PMID 25921289]; NUDC (IntAct) [PMID 29021621]; NUP155 (IntAct) [PMID 29021621]; NUP93 (IntAct) [PMID 29021621]; NXF1 (IntAct) [PMID 25036637]; NXN (IntAct) [PMID 29021621]; OAS3 (IntAct) [PMID 29021621]; OPLAH (IntAct) [PMID 29021621].
NUDCD1 interacts with P3H1 (IntAct) [PMID 29021621]; P4HA1 (BioGRID) [PMID 35831314]; PAICS (IntAct) [PMID 29021621]; PALLD (IntAct) [PMID 29021621]; PARP12 (IntAct) [PMID 29021621]; PCDH15 (IntAct) [PMID 29021621]; PDCD10 (BioGRID) [PMID 22863883]; PDHA1 (BioGRID) [PMID 35831314]; PDHB (BioGRID) [PMID 35831314]; PDPR (IntAct) [PMID 29021621]; PLD3 (BioGRID) [PMID 22863883]; PLOD3 (IntAct) [PMID 29021621]; POLR2C (IntAct) [PMID 29021621]; POLR2D (IntAct) [PMID 29021621]; POLR2G (IntAct) [PMID 29021621]; POLR2H (IntAct) [PMID 29021621]; PPM1G (BioGRID) [PMID 35271311]; PPP2CA (IntAct) [PMID 29021621]; PPP2R1A (IntAct) [PMID 29021621]; PPP3CA (IntAct) [PMID 29021621]; PRKN (BioGRID) [PMID 35256949, 35509820]; PRPF19 (IntAct) [PMID 29021621]; PRPS1 (IntAct) [PMID 29021621]; PSMD5 (IntAct) [PMID 29021621]; PSMG2 (IntAct) [PMID 29021621].
NUDCD1 interacts with RAE1 (IntAct) [PMID 29021621]; RAF1 (IntAct) [PMID 29021621]; RARA (BioGRID) [PMID 23402259]; RBM6 (IntAct) [PMID 29021621]; RCBTB1 (IntAct) [PMID 29021621]; RFC2 (IntAct) [PMID 29021621]; RNF213 (IntAct) [PMID 29021621]; RPA2 (BioGRID) [PMID 35831314]; RPA3 (BioGRID) [PMID 35831314]; RPIA (IntAct) [PMID 29021621]; RPL10 (IntAct) [PMID 29021621]; RPL4 (IntAct) [PMID 29021621]; RPP25L (IntAct) [PMID 29021621]; RPTOR (IntAct) [PMID 29021621]; RSU1 (IntAct) [PMID 29021621]; S100A10 (IntAct) [PMID 29021621]; SAV1 (IntAct) [PMID 29021621]; SEC13 (IntAct) [PMID 29021621]; SEC16A (IntAct) [PMID 29021621]; SEH1L (IntAct) [PMID 29021621]; SEPTIN2 (IntAct) [PMID 29021621]; SERPINH1 (IntAct) [PMID 29021621]; SIL1 (IntAct) [PMID 29021621]; SIRT6 (IntAct) [PMID 29021621]; SLC1A5 (IntAct) [PMID 29021621].
NUDCD1 interacts with SLC34A2 (IntAct/BioGRID) [PMID 25036637]; SMARCA4 (IntAct) [PMID 29021621]; SMARCB1 (IntAct) [PMID 29021621]; SMCHD1 (IntAct) [PMID 29021621]; SMU1 (IntAct) [PMID 29021621]; SND1 (IntAct) [PMID 29021621]; SNRNP200 (IntAct) [PMID 29021621]; SNX5 (IntAct) [PMID 29021621]; SON (IntAct) [PMID 29021621]; SPTLC1 (IntAct) [PMID 29021621]; SQOR (IntAct) [PMID 29021621]; SRI (IntAct) [PMID 29021621]; SRP9 (IntAct) [PMID 29021621]; SRSF10 (IntAct) [PMID 29021621]; SSBP3 (IntAct) [PMID 29021621]; SSBP4 (IntAct) [PMID 29021621]; SSC4D (IntAct) [PMID 29021621]; SSH3 (BioGRID) [PMID 35831314]; STAT1 (IntAct) [PMID 29021621]; STAT3 (IntAct) [PMID 29021621]; STK32B (IntAct) [PMID 29021621]; TAB1 (IntAct) [PMID 29021621]; TAB2 (IntAct) [PMID 29021621]; TAFA3 (IntAct/BioGRID) [PMID 28514442, 33961781]; TAGLN2 (IntAct) [PMID 29021621].
NUDCD1 interacts with TIMMDC1 (IntAct) [PMID 29021621]; TNKS1BP1 (IntAct) [PMID 29021621]; TRAF2 (IntAct) [PMID 29021621]; TRAPPC10 (IntAct) [PMID 29021621]; TRIM11 (IntAct) [PMID 29021621]; TRIM37 (BioGRID) [PMID 32908313]; TRIM47 (IntAct) [PMID 29021621]; TRIM67 (BioGRID) [PMID 36215168]; TRIM68 (IntAct) [PMID 29021621]; TRIO (IntAct) [PMID 29021621]; TUBAL3 (IntAct) [PMID 29021621]; TUBB8 (IntAct) [PMID 29021621]; TXNRD1 (IntAct) [PMID 29021621]; TYMP (BioGRID) [PMID 22863883]; UBA5 (BioGRID) [PMID 22863883]; UBTF (IntAct) [PMID 29021621]; UGGT1 (IntAct) [PMID 29021621]; UPP1 (IntAct) [PMID 29021621]; USP36 (IntAct/BioGRID) [PMID 19615732]; USP5 (BioGRID) [PMID 35831314]; USP9X (IntAct) [PMID 29021621]; UTRN (IntAct) [PMID 29021621]; VPS13C (IntAct) [PMID 29021621]; VPS28 (IntAct) [PMID 29021621]; VPS35 (BioGRID) [PMID 35831314].
NUDCD1 interacts with VWA8 (IntAct/BioGRID) [PMID 25036637]; WDCP (IntAct) [PMID 29021621]; WDFY1 (IntAct) [PMID 29021621]; WDR24 (IntAct) [PMID 29021621]; WDR5 (IntAct/BioGRID) [PMID 29021621, 33022573]; XIAP (IntAct) [PMID 29021621]; XPOT (BioGRID) [PMID 35831314]; XRN1 (IntAct) [PMID 29021621]; YWHAG (IntAct) [PMID 29021621]; ZRANB1 (BioGRID) [PMID 35944360].